Organism: Gallus gallus
Source: miRDB v6.0
Method: targets predicted by MirTarget, scored from 50 to 100; a score above 80 is most likely real

Predicted targets, score 80 to 90 (85):
XKR6, PRELP, SLC2A11, GPBP1L1, PPP1R14C, CNST, HPS5, PRORP, ABCG2, CNRIP1, NAALADL2, ZC3H12B, PGBD5, PDZRN4, LSM14A, BEND4, OSTC, MSN, COL11A1, HVCN1, RAB21, TERF2IP, TRH, HIBCH, HERC2,
SGCD, NUDT19, DCUN1D1, LRATD1, UBE2W, DENND6A, TLCD4, DCLK2, FAF1, HLCS, SLC1A2, RANBP3L, BOLL, GPC5, ANKHD1, QRFPR, SYNGAP1, REST, PRRG1, PPP2R5E, CA3, RBP4, SEC24A, MTTP, PDZD8,
DHX15, ZGPAT, LRRC49, FUT9, ADAM22, CRHR2, ADAMTS6, CD93, CDK14, ABHD13, ETNPPL, TIMP4, CYP1B1, FPGT, ERLIN2, RAB12, SLC2A1, PTPRM, SEC23IP, GTF2H5, SLC16A12, SLC35G1, ARVCF, FRRS1, ANAPC10,
DLX5, VSTM2A, PWWP2A, OTUD6A, APOBEC2, PLXNA4, GRID1, C9ORF152, RB1, SLC4A7

Predicted targets, score 90 to 100 (29):
- ARHGAP42 (Rho GTPase activating protein 42)
- BBS5 (Bardet-Biedl syndrome 5)
- BBX (BBX, HMG-box containing)
- DHX32 (DEAH-box helicase 32 (putative))
- DKK2 (dickkopf WNT signaling pathway inhibitor 2)
- HDGFRP2 (hepatoma-derived growth factor-related protein 2)
- HIF1A (hypoxia inducible factor 1 alpha subunit)
- HNRNPR (heterogeneous nuclear ribonucleoprotein R)
- KERA (keratocan)
- MTF2 (metal response element binding transcription factor 2)
- MYLK (myosin light chain kinase)
- NT5DC3 (5'-nucleotidase domain containing 3)
- NTN4 (netrin 4)
- PLCL1 (phospholipase C like 1)
- PLCXD3 (phosphatidylinositol specific phospholipase C X domain containing 3)
- PPIC (peptidylprolyl isomerase C)
- PPM1A (protein phosphatase, Mg2+/Mn2+ dependent 1A)
- PTPRJ (protein tyrosine phosphatase, receptor type J)
- PUS7L (pseudouridylate synthase 7 like)
- RGS7BP (regulator of G-protein signaling 7 binding protein)
- SLC45A4 (solute carrier family 45 member 4)
- SMG1 (SMG1, nonsense mediated mRNA decay associated PI3K related kinase)
- SMURF2 (SMAD specific E3 ubiquitin protein ligase 2)
- SPOCK3 (SPARC/osteonectin, cwcv and kazal like domains proteoglycan 3)
- SUZ12 (SUZ12 polycomb repressive complex 2 subunit)
- TAFA2 (TAFA chemokine like family member 2)
- TDRD1 (tudor domain containing 1)
- U2SURP (U2 snRNP associated SURP domain containing)
- VCF1 (VCP nuclear cofactor family member 1)

Transcript models since retired from RefSeq, score 80 or more (48):
- XM_004935493
- XM_004935494
- XM_004938021
- XM_004938282
- XM_004942106
- XM_004942108
- XM_004943729
- XM_015275443
- XM_015276578
- XM_015277711
- XM_015277834
- XM_015278653
- XM_015278874
- XM_015280708
- XM_015281046
- XM_015281248
- XM_015281249
- XM_015281790
- XM_015281965
- XM_015282485
- XM_015282785
- XM_015283498
- XM_015283699
- XM_015284687
- XM_015284688
- XM_015284689
- XM_015284690
- XM_015287892
- XM_015288452
- XM_015288454
- XM_015288658
- XM_015290752
- XM_015290917
- XM_015291008
- XM_015293210
- XM_015293903
- XM_015293904
- XM_015293906
- XM_015293910
- XM_015294096
- XM_015295295
- XM_015295296
- XM_015297371
- XM_015297543
- XM_015297545
- XM_015297546
- XM_419584
- XM_421638

microRNA: gga-miR-1753
